Set: MEAF6
Species: Homo sapiens
Database: Harmonizome dataset Pathway Commons Protein-Protein Interactions
Description: MYST/Esa1-associated factor 6. This gene encodes a nuclear protein involved in transcriptional activation. The encoded protein may form a component of several different histone acetyltransferase complexes. There is a pseudogene for this gene on chromosome 2. Alternative splicing results in multiple transcript variants. [provided by RefSeq, Aug 2012] (NCBI Entrez Gene Database, 64769)
Link: http://www.ncbi.nlm.nih.gov/gene/64769
Set type: interacting protein
Association: protein-protein associations from low-throughput or high-throughput protein-protein interaction data
Measurement: association by data aggregation

Genes (62):
- ACTB (actin beta)
- ACTL6A (actin like 6A)
- ACTR5 (actin related protein 5)
- ACTR6 (actin related protein 6)
- ACTR8 (actin related protein 8)
- BRD8 (bromodomain containing 8)
- BRPF1 (bromodomain and PHD finger containing 1)
- CCDC85B (coiled-coil domain containing 85B)
- DMAP1 (DNA methyltransferase 1 associated protein 1)
- EAF1 (ELL associated factor 1)
- ELAVL1 (ELAV like RNA binding protein 1)
- EP400 (E1A binding protein p400)
- EPC1 (enhancer of polycomb 1)
- EPC2 (enhancer of polycomb 2)
- FXR2 (FMR1 autosomal homolog 2)
- H2AC1 (H2A clustered histone 1)
- H2AC12 (H2A clustered histone 12)
- H2AC13 (H2A clustered histone 13)
- H2AC14 (H2A clustered histone 14)
- H2AC19 (H2A clustered histone 19)
- H2AC20 (H2A clustered histone 20)
- H2AC21 (H2A clustered histone 21)
- H2AC25 (H2A clustered histone 25)
- H2AC4 (H2A clustered histone 4)
- H2AC6 (H2A clustered histone 6)
- H2AC7 (H2A clustered histone 7)
- H2AZ1 (H2A.Z variant histone 1)
- H3C15 (H3 clustered histone 15)
- H3C2 (H3 clustered histone 2)
- H4C6 (H4 clustered histone 6)
- HSPA1B (heat shock protein family A (Hsp70) member 1B)
- HSPA1L (heat shock protein family A (Hsp70) member 1 like)
- ING1 (inhibitor of growth family member 1)
- ING3 (inhibitor of growth family member 3)
- ING4 (inhibitor of growth family member 4)
- ING5 (inhibitor of growth family member 5)
- INO80 (INO80 complex ATPase subunit)
- INO80B (INO80 complex subunit B)
- INO80C (INO80 complex subunit C)
- INO80E (INO80 complex subunit E)
- KAT5 (lysine acetyltransferase 5)
- KAT6A (lysine acetyltransferase 6A)
- KAT7 (lysine acetyltransferase 7)
- L3MBTL2 (L3MBTL histone methyl-lysine binding protein 2)
- MORF4L1 (mortality factor 4 like 1)
- MORF4L2 (mortality factor 4 like 2)
- MRGBP (MRG domain binding protein)
- NFRKB (nuclear factor related to kappaB binding protein)
- NRF1 (nuclear respiratory factor 1)
- PLEKHF2 (pleckstrin homology and FYVE domain containing 2)
- PLSCR4 (phospholipid scramblase 4)
- RSL1D1 (ribosomal L1 domain containing 1)
- RUVBL1 (RuvB like AAA ATPase 1)
- RUVBL2 (RuvB like AAA ATPase 2)
- SRCAP (Snf2 related CREBBP activator protein)
- SUMO2 (small ubiquitin like modifier 2)
- TFPT (TCF3 fusion partner)
- TRRAP (transformation/transcription domain associated protein)
- UBC (ubiquitin C)
- VPS72 (vacuolar protein sorting 72 homolog)
- YEATS4 (YEATS domain containing 4)
- ZNHIT1 (zinc finger HIT-type containing 1)
